water channel activity
Canis lupus familiaris, Gene Ontology annotations

Enables the energy-independent facilitated diffusion of water through a transmembrane aqueous pore or channel.

Identifier: GO:0015250
Parent terms: is a water transmembrane transporter activity; is a channel activity
Aspect: molecular function
Evidence codes: IBA biological aspect of ancestor; IEA electronic annotation; ISS sequence or structural similarity

Genes annotated directly (6):
- AQP7 (aquaporin 7): enables, IEA
- A0A8I3S379: enables, IEA
- AQP4 (aquaporin 4): enables, IEA
- MIP (major intrinsic protein of lens fiber): enables, ISS; IBA; IEA
- AQP2 (aquaporin 2): enables, IBA; IEA; ISS
- AQP1 (aquaporin 1): enables, ISS; IBA; IEA

Genes annotated directly: enables, IBA; IEA (6):
AQP10 AQP11 AQP3 AQP6 AQP8 AQP9
